Relations of Homo sapiens CRH in curated interaction databases, through Pathway Commons

CRH interacts with BPIFA2 (BioGRID) [PMID 33961781]; CRHR1 (IntAct/BioGRID/HPRD) [PMID 9178757, 9423932, 10598591, 18801728, 19124613, 20966082]; CRHR2 (IntAct/BioGRID/HPRD) [PMID 8243338, 20966082]; CSNK1D (IntAct) [PMID 32814053]; CST1 (BioGRID) [PMID 33961781]; CST4 (BioGRID) [PMID 33961781]; CST5 (BioGRID) [PMID 33961781]; CYSRT1 (IntAct/BioGRID) [PMID 32296183]; HNF1A (BIND) [PMID 14988562]; KRT31 (IntAct/BioGRID) [PMID 25416956]; KRTAP1-3 (IntAct/BioGRID) [PMID 32296183]; KRTAP1-5 (IntAct/BioGRID) [PMID 32296183]; KRTAP10-8 (IntAct/BioGRID) [PMID 32296183]; KRTAP5-9 (IntAct/BioGRID) [PMID 32296183]; KRTAP9-3 (IntAct/BioGRID) [PMID 32296183]; MAGEA9 (BioGRID) [PMID 33961781]; MAGEA9B (BioGRID) [PMID 33961781]; MDFI (IntAct/BioGRID) [PMID 32296183]; NBPF19 (BioGRID) [PMID 32296183]; NOTCH2NLA (BioGRID) [PMID 32296183]; NOTCH2NLC (IntAct) [PMID 32296183]; RRAS (IntAct/BioGRID) [PMID 28514442]; UBR1 (IntAct/BioGRID) [PMID 28514442, 33961781]; UCN (IntAct) [PMID 20966082]; UCN2 (IntAct) [PMID 20966082].
CRH interacts with UCN3 (IntAct) [PMID 20966082]; ZG16B (BioGRID) [PMID 33961781].